Organism: Rattus norvegicus
Source: Gene Ontology annotations
Aspect: biological process
Evidence codes: IEA electronic annotation; ISO sequence orthology

Genes annotated directly (5):
- Pawr (pro-apoptotic WT1 regulator): acts upstream of or within, ISO
- Soat1 (sterol O-acyltransferase 1): involved in, ISO
- Reck (reversion-inducing-cysteine-rich protein with kazal motifs): involved in, IEA; ISO
- Ncstn (nicastrin): acts upstream of or within, ISO
- Abca2 (ATP binding cassette subfamily A member 2): involved in, ISO

GO term: positive regulation of amyloid precursor protein biosynthetic process
Any process that activates or increases the frequency, rate or extent of the chemical reactions and pathways resulting in the formation of amyloid precursor protein (APP), the precursor of amyloid-beta.
Identifier: GO:0042986
Synonyms: positive regulation of amyloid precursor protein anabolism; positive regulation of amyloid precursor protein biosynthesis; positive regulation of amyloid precursor protein formation; positive regulation of amyloid precursor protein synthesis; positive regulation of APP biosynthesis; positive regulation of APP biosynthetic process
Parent terms: is a positive regulation of glycoprotein biosynthetic process; is a regulation of amyloid precursor protein biosynthetic process
Regulates: positively regulates amyloid precursor protein biosynthetic process
